Gene list: GRK6 human kinase ARCHS4 coexpression
Species: Homo sapiens
Database: Enrichr library ARCHS4 Kinases Coexp
Set type: genes whose expression correlates most with the named gene across public RNA-seq samples
Resource: http://amp.pharm.mssm.edu/archs4

Genes (299):
CCR3, ATP2A3, TSC22D4, RGS14, PPP1R9B, ANXA11, EVI2B, CYTH4, TRABD, RBM38, RNPEPL1, MSRB1, SLC12A9, ARHGAP4, RASGRP2, FCN1, TCIRG1, TAP2, ADAM8, LILRA6, ARHGEF1, SIRPB2, HLA-A, NCKAP1L, LFNG,
VAV1, CTB-133G6.1, MYD88, SPI1, CD300LB, COTL1, FCGR3B, NUP210, HLA-E, RNF166, IL4R, CARMIL2, ABHD17A, CD37, ARHGAP27, TMC8, DENND4B, NLRC4, SBF1, DPEP2, GNB2, TMEM259, TBC1D10C, GMIP, NDOR1,
PIK3R5, TXNIP, SHKBP1, SIGLEC14, LIMD2, CCDC88B, PACS1, EFHD2, NCF4, NLRC5, RNF44, NCF2, FBRS, ABCA7, IL6R, SASH3, SEPTIN9, DNM2, FAM53B, LILRB3, PBX2, ARAP1, ITGB2, CORO1A, STK40,
IMPDH1, RAC2, LITAF, SECTM1, ZBTB7B, DCAF15, ELL, FCGR3A, GIMAP1-GIMAP5, SMAP2, HRH2, PITPNM1, RPS6KA1, CARD11, NCF1B, PTAFR, CTDSP1, PRMT2IP, VASP, GRK2, MAP3K3, DOCK2, DYSF, TAP1, KLF2,
PSTPIP1, PPP1R18, ZAP70, PREX1, C11orf21, SIRPB1, AQP9, ADGRG3, HLA-B, OSCAR, RHOG, HK3, PPP6R1, FFAR2, FRAT2, CD53, CYBA, CFP, ARHGAP9, LRCH4, RASSF2, TYK2, CDC42SE1, LILRA1, ITGAL,
AC018755.18, ANAPC2, ZNF865, REXO1, ADCY7, AXIN1, RIPOR2, FGR, SEMA4D, CTD-2207O23.3, IL17RA, FYB1, FPR2, GNAI2, ADGRE3, CSNK1G2, MMP25, NCF1, UPF1, SAP25, VSIR, WDTC1, RASAL3, HDAC10, SF1,
PSD4, NCF1C, NFAM1, TRAPPC10, MBOAT7, SBNO2, STAT5B, ZYX, MLLT6, KLF13, SH3BP2, LRRC25, PBXIP1, IKZF1, TLN1, THEMIS2, HCK, LCP1, CCND3, OAZ1, LYN, GPSM3, ABTB1, RASA3, NOD2,
WIPF1, ADGRE5, ANKRD13D, SIPA1, ARRB2, NBEAL2, CEACAM3, PHOSPHO1, DGKZ, ARHGAP25, CRTC2, AP5B1, STK10, RELT, MED25, APBB1IP, TNFSF12, MCL1, CSF2RB, PXN, DENND1C, FLOT2, XPO6, STXBP2, PTK2B,
DHX34, HLA-C, SIGLEC5, SELPLG, DEF6, CTSS, JADE2, BTN3A1, RASSF5, PROK2, LAPTM5, TFEB, RARA, NOP53, FPR1, ITGAX, NADK, EHBP1L1, AKNA, MNDA, CSK, MYO9B, PKN1, SH3BP1, SUN2,
EML3, INPP5D, DOCK8, PRKD2, MYO1F, TEPSIN, FMNL1, DOK3, P2RY13, CD3E, MSN, FERMT3, MAP3K11, CYTH1, KCNAB2, CXCR2, WAS, IFITM2, FAM78A, PARVG, FKBP8, USF2, OGFR, CORO7, C19orf38,
IL16, UNC13D, CYBC1, FAM157A, ZNF276, RAB43, HCLS1, TNFRSF14, ICAM3, RASGRP4, FRAT1, R3HDM4, JAML, SIGLEC9, RIN3, YPEL3, GIMAP8, LSP1, UBALD2, TGFB1, DBNL, CHST15, PGGHG, PTPN6, PLCB2,
ARHGEF18, ARHGAP30, PPM1M, TRAPPC14, TLR8, FGD3, LRP10, GLT1D1, PRKCD, CXCR1, TNFRSF1B, TMC6, ZDHHC18, JAK3, PIK3CD, STAT6, ATG16L2, TNFRSF10C, SH3BP5L, S1PR4, RGS19, MYO1G, ALOX5, MOB3A
